Organism: Xenopus laevis
Source: Gene Ontology annotations
Aspect: cellular component
Evidence codes: IEA electronic annotation

Genes annotated directly (2):
- rprd1b.L (regulation of nuclear pre-mRNA domain containing 1B L homeolog): part of, IEA
- rprd1b.S (regulation of nuclear pre-mRNA domain containing 1B S homeolog): part of, IEA

GO term: transcription preinitiation complex
A protein-DNA complex composed of proteins binding promoter DNA to form the transcriptional preinitiation complex (PIC), the formation of which is a prerequisite for transcription.
Identifier: GO:0097550
Synonyms: DNA-templated transcriptional preinitiation complex; transcriptional pre-initiation complex; transcriptional preinitiation complex
Parent terms: is a protein-DNA complex
